Gene list: MAPK3
Species: Homo sapiens
Database: Harmonizome dataset Hub Proteins Protein-Protein Interactions
Description: mitogen-activated protein kinase 3. The protein encoded by this gene is a member of the MAP kinase family. MAP kinases, also known as extracellular signal-regulated kinases (ERKs), act in a signaling cascade that regulates various cellular processes such as proliferation, differentiation, and cell cycle progression in response to a variety of extracellular signals. This kinase is activated by upstream kinases, resulting in its translocation to the nucleus where it phosphorylates nuclear targets. Alternatively spliced transcript variants encoding different protein isoforms have been described. [provided by RefSeq, Jul 2008] (NCBI Entrez Gene Database, 5595)
Link: http://www.ncbi.nlm.nih.gov/gene/5595
Set type: hub protein
Association: protein-hub protein associations from aggregated protein-protein interaction data
Measurement: association by data aggregation

Genes (320):
GATAD2B, PTTG1, CDC25C, HSF4, RXRA, RPS6KB1, PLA2G2E, MYC, JMJD7-PLA2G4B, DAPK1, ARRB1, SNCG, PPP2CA, TOP2A, LAT, SP1, MRTFA, MYOCD, PRKY, ABI1, AVPR2, NUP153, ESR1, NOXA1, SHC1,
THRB, SP3, IL7R, MKNK2, SQSTM1, ZNF7, NGFR, NTRK1, PLA2G4E, CDK2, GJD2, NR5A1, DUSP2, MYB, MAPKAPK2, MAPK8, LRPAP1, PTPN11, HSPB8, ESR2, SPHK2, TAL2, NTRK3, LIPE, TH,
PAPOLA, PPP1R1A, UBTF, AKR1C1, DUSP5, PLA2G2F, TTK, ATP1A1, MAPK14, NEDD4, LAMTOR3, ETS1, MAP2K3, PRKACA, NEUROD1, RAF1, RPS3, FKBP2, CIITA, INSR, PFKFB1, MAP3K8, DUSP6, PTPRE, HDAC4,
MAZ, KSR1, ARHGAP31, PRKX, RRN3, FBXO4, NFATC4, SMAD2, SYN3, RPS6KA3, PRKACG, FCGR2B, NDEL1, MED1, DUSP26, SCRIB, EGFR, MAGEA11, LIFR, GAB2, PDE6G, DUSP10, SORBS3, CDKN1B, ZMYM3,
TWIST1, SLC2A4, STAR, BTG2, PLCB1, TTYH3, PTPRR, EIF4EBP2, MAPT, GATA4, SH2B1, SULT4A1, PDE4D, CCDC6, GSK3B, TP53, NUP214, NOS2, TNFSF11, KRT8, H3-3B, BCL2L11, PPP2R1A, EIF4EBP1, PRKCA,
CANX, EPOR, DAPK2, EWSR1, CPXM1, JUN, FOS, GMFB, DUSP7, AKT1, FOXO3, CASP8, RUNX1, STMN1, TNFRSF1A, RARG, DUSP14, GATA6, ETV1, BAZ1B, MKNK1, SREBF1, ULK2, ID2, XPO6,
PLA2G4A, STAB2, PXN, PTK2, IRX2, KARS1, MAP1B, NR3C1, RAB5A, DEAF1, RANBP3, NCOA1, GRB10, PLA2G5, PLA2G2D, RPS6KA2, POLR2A, PEA15, PRKACB, PLA2G12A, RPS6KA5, ABLIM1, PLA2G3, PPP1CA, BSN,
METAP2, KCND2, NR0B2, STAT5A, GAB1, PLA2G10, NCF1, SYN1, PLA2G6, CAPN2, BCL6, PTPN5, MCL1, ELK4, C1QBP, MAP3K14, TOP2B, SNCA, STAT1, GORASP2, NCOA2, PTPN7, TCF3, ROCK1, UBR5,
SNW1, PIP5K1C, LYN, RPTOR, PRKCD, CIC, PLA2G1B, GRIN2B, NCKIPSD, ETV6, LYL1, DUSP3, DUSP4, MAP2K1, DUSP1, HIF1A, TSC2, DUSP16, KLC1, SRRM2, PPP2R1B, GATA1, ADAM17, DAPK3, PAK2,
CTTN, MZF1, CAV1, JAK2, DUSP9, PLA2G12B, RALGDS, AGTR1, IL16, GH1, STAT3, BLVRA, SOS1, CRP, ETS2, RUNX2, RPS6KA4, GJA1, MAPK3, MAP2K2, GRK2, KDM5A, RAB4A, SREBF2, LMNA,
NUP50, DCC, CAD, MYLK, ITGB4, PRKCE, CALD1, AR, HSP90AA1, PLA2G2A, IER3, TOB1, PRKCZ, ZFP36L1, ZFP36, PLAT, CEBPB, WASF2, PLA2G4B, ARRB2, BRAF, TAL1, IRS1, BCL9, PGR,
DLG4, BCL2, EPS8, HSF1, SPIB, MBP, PML, PPARA, HNRNPK, SPHK1, ARHGEF2, TGIF1, RPS6KA6, RET, RGS19, HMMR, JUND, PPARGC1A, SMAD4, PUF60, MITF, MAPK1, CDCA5, RCAN1, MAP3K1,
PLA2G2C, CEBPA, GRIN1, NFATC1, ROCK2, STMN2, BCL3, AEBP1, ELK1, CASP9, ATF2, DUSP8, KSR2, LCK, RPS6KA1, GTF2I, CSNK2A2, PPP2CB, SYK, PFKM
